Organism: Homo sapiens
Source: DISEASES (Jensen lab), knowledge channel; confidence from 1 to 5

Genes annotated directly (3):
- GPHN (gephyrin): confidence 5, MedlinePlus
- MOCS1: confidence 5, MedlinePlus
- MOCS2: confidence 5, MedlinePlus

Term: molybdenum cofactor deficiency
A metal metabolism disease characterized by encephalopathy that worsens over time resulting from the absence of molybdenum cofactor which leads to accumulation of toxic levels of sulphite and neurological damage.
Identifier: DOID:0111165
Synonyms: combined deficiency of sulfite oxidase, xanthine dehydrogenase and aldehyde oxidase; COMBINED MOLYBDOFLAVOPROTEIN ENZYME DEFICIENCY; MOCOD
Parent terms: is a metal metabolism disorder
